Relations of Homo sapiens SPSB3 in curated interaction databases, through Pathway Commons

SPSB3 interacts with BIRC6 (BioGRID) [PMID 33961781]; BRINP2 (BioGRID) [PMID 33961781]; CDK13 (IntAct/BioGRID) [PMID 26186194, 28514442, 33961781]; CELA2B (BioGRID) [PMID 33961781]; CFTR (IntAct) [PMID 35156780]; CSNK2B (BioGRID) [PMID 21988832]; CUL5 (IntAct/BioGRID) [PMID 21145461, 28514442, 31253590, 33961781]; DOCK5 (IntAct/BioGRID) [PMID 28514442, 33961781]; DPYSL2 (BioGRID) [PMID 33961781]; ELOB (BioGRID) [PMID 31253590]; ELOC (BioGRID) [PMID 21199876]; ENKD1 (IntAct/BioGRID) [PMID 25416956, 32296183]; GCAT (BioGRID) [PMID 33961781]; GNA13 (BioGRID) [PMID 33961781]; GNPTG (IntAct/BioGRID) [PMID 28514442]; GPN3 (BioGRID) [PMID 33961781]; GRN (IntAct) [PMID 32814053]; HSP90AA1 (BioGRID) [PMID 22939624]; HSP90AB1 (IntAct) [PMID 22939624]; ISCA1 (BioGRID) [PMID 33961781]; KLK11 (IntAct/BioGRID) [PMID 26186194, 28514442, 33961781]; LYPD1 (IntAct/BioGRID) [PMID 28514442, 33961781]; MAPK8IP2 (IntAct/BioGRID) [PMID 25814554]; MET (BioGRID) [PMID 15713673]; MOV10 (BioGRID) [PMID 22658674].
SPSB3 interacts with NUMB (BioGRID) [PMID 33961781]; NUMBL (IntAct/BioGRID) [PMID 25416956, 32296183]; PODN (IntAct/BioGRID) [PMID 28514442, 33961781]; POGLUT2 (BioGRID) [PMID 33961781]; POLR1C (BioGRID) [PMID 33961781]; POLR1D (BioGRID) [PMID 33961781]; RNF7 (BioGRID) [PMID 33961781]; RPGR (IntAct/BioGRID) [PMID 28514442, 33961781]; SMYD1 (IntAct/BioGRID) [PMID 28514442, 33961781]; TRIM25 (BioGRID) [PMID 29117863]; TSHR (BioGRID) [PMID 33961781]; UXS1 (IntAct/BioGRID) [PMID 28514442, 33961781]; ZNF396 (IntAct/BioGRID) [PMID 32296183].